# ESCRT III complex

Organism: Rattus norvegicus
Source: Gene Ontology annotations
Aspect: cellular component
Evidence codes: IBA biological aspect of ancestor; IEA electronic annotation; ISO sequence orthology

A complex with membrane scission activity that plays a major role in many processes where membranes are remodelled - including endosomal transport (vesicle budding), nuclear envelope organisation (membrane closure, mitotic bridge cleavage), and cytokinesis (abscission).

Genes annotated directly (4):
- Chmp2b (charged multivesicular body protein 2B): part of, IBA; ISO
- Chmp3 (charged multivesicular body protein 3): part of, IBA; IEA; ISO
- Chmp7 (charged multivesicular body protein 7): part of, IBA; IEA; ISO
- Chmp6 (charged multivesicular body protein 6): part of, IEA; ISO

Genes annotated directly: part of, ISO (4):
Chmp4b, Chmp1b, Chmp2a, Ube2m

Genes annotated directly: part of, IBA (5):
Chmp1a, Chmp1b2, Chmp4bl1, Chmp4c, Chmp5

Identifier: GO:0000815
Parent terms: is a ESCRT complex; is a membrane protein complex; part of endosome membrane
